Transcription factor: NEUROD4 (neuronal differentiation 4)
Species: Homo sapiens
Database: ChEA3, Enrichr query co-occurrence library
Content: the 300 genes that most often appear with the factor in gene lists submitted for enrichment analysis

Co-occurring genes (298):
NEUROD1, INSM1, NHLH1, ASCL1, CACNA1A, ELAVL4, NEUROG1, ST18, SLC6A2, LHFPL3, NPPC, SYT4, POU3F2, CXCR4, CDH19, PPP1R17, FZD9, PKMYT1, SNAP25, TINAGL1, DCX, DCC, LPAR1, NEFL, INA,
CNTN2, EBF3, NEFM, GAP43, NEUROG2, PCDH8, BHLHE40, DACH1, HOOK2, TFAP2B, SLC1A2, AURKB, SST, SOX11, CPLX2, TAGLN3, PAX6, EBF1, DLEC1, EGR1, CTNNA2, NR2F1, NHLH2, HES5, RHBDL3,
RAB3C, ELAVL2, PTP4A3, BHLHE22, DPYSL2, SYT1, SRRM4, CRABP1, OLIG3, RFX4, NRCAM, ISL1, EPHA3, NNAT, PLPPR3, SOX9, CACNA1E, MEIS2, FABP7, DLL3, NR2F2, MYT1L, EDNRB, PROX1, ELAVL3,
PCSK2, EBF2, LHX5, NRG1, SLC17A6, ONECUT2, PAX3, COL2A1, RPRM, ID3, CRMP1, DDR2, SCN3A, CXCL10, ERBB4, RTN1, FGF14, NRXN1, OLFM1, PHOX2B, NCAN, ZIC1, KCNJ2, CHGB, S100G,
ESRRG, BMPR1B, CELF3, GPM6A, STMN2, RELN, DDIT4, SLIT3, LRIG1, SCG2, CHRNA3, PCSK1, POU4F1, CHD6, KCNC1, STMN4, LMO3, CALB1, ST8SIA3, SOX1, SGCG, LGALS12, CELSR1, SFRP2, ID4,
CDK5R2, SERPINB8, MRTFA, TNC, CADPS2, ST8SIA2, CADPS, OTX2, RUNX1T1, NEUROD6, SOX3, NPTX1, NPTX2, DDX11, CPAMD8, TENM4, SSTR2, ROBO1, SYT2, HES6, PTN, FOXB1, GADD45G, ROBO2, FOXN4,
NCAM1, ONECUT1, FOXC1, PTPRN2, SOX2, NRXN3, CHGA, NTRK2, ADGRV1, GRIK5, NRSN1, SCRT1, ATP2B4, CDH8, PLXNA2, GRIK3, ZIC4, GBX2, ZBTB16, TENM2, TMEM132E, GATA3, PHLDA1, MYCN, CRB1,
LHX9, RGS8, SCRT2, DLX2, CPA4, WNT7A, SOX5, TUBB3, FEZF2, LHX2, TBR1, ATCAY, SLC6A15, NSG2, PCDHGB4, POU3F3, KCNA4, PHYHIPL, SMOC1, EYA1, BDNF, OLFM3, SHH, CDH6, CNTN1,
NGFR, CCN2, GJD2, PTPRU, TTYH1, MYOM2, POU3F4, DLK1, MAFB, MSI1, NOVA1, EFNA5, COL3A1, PPARGC1A, PTPRZ1, PRDM1, NEUROD2, ATP1A3, SEZ6, DLL1, CLVS1, PCDHA@, SPOCK1, SNCG, KCNB1,
ID1, GRIA2, PENK, PAX7, CHRNB4, CACNA1G, ID2, HAPLN1, LAMP5, WNT7B, GAD1, SEMA6D, ADH7, CXXC1, EPHB1, MEIS1, MYC, OLIG2, ADCYAP1, ASTN1, HHAT, GDAP1L1, FSTL5, PRDM8, SFRP1,
KITLG, EGR2, DCN, CDHR1, RBFOX1, APCDD1, RGS18, KLHDC8A, EYA2, CHRNA4, IGFBPL1, PRMT8, PCDH15, BCL11A, FOS, IRX1, GATD3, CADM3, SYP, CDH23, GLRA1, CCL2, BIRC5, CELF4, METAP2,
SERPINE1, TNR, EPHA4, TGFB2, EPHA5, DRD2, C1QTNF1, UNC79, SIX1, POU2F2, ZEB2, COL11A1, GRID2, ADCYAP1R1, ANAPC2, KCNMA1, SEMA5B, LIX1, TTR, GFRA1, CDKN1A, ILDR2, RXRG
